# Posterior parietal association areas, layer 6b

Organism: Mus musculus (genes given as human orthologs)
Source: Harmonizome dataset Allen Brain Atlas Adult Mouse Brain Tissue Gene Expression Profiles
Set type: tissue
Association: gene-tissue associations by differential expression of gene across tissues
Measurement: gene expression by in situ hybridization

High expression (326):
NRXN1, C1R, GNA12, OR9Q1, NEMP1, PFKP, DCTN2, CYP2R1, SPAG6, TAS2R13, RAP1GDS1, CEND1, KRT80, SLC7A13, LPCAT4, WDR54, ADNP2, CCAR2, SDHB, PCDHGB3, SPAM1, CAMK1G, MMGT1, PLEK, BPIFB3,
GNL1, OR4N5, LIN28A, IGFBP4, RNASEK, CEP57, LSM6, VTI1A, SPRED2, CDCA3, UQCC4, BCL2L14, MMP27, ERCC1, TAS2R16, ATP6V1D, DENND5B, PHF24, DKKL1, CD34, VIPR1, GPR21, UPK1A, MYL4, ADAM15,
LOC100129520, SMYD5, KIF2C, PKM, TMEM132A, PIP4K2A, GBP3, VPS13A, PLCL2, PIM3, RGR, GATD1, SLC13A1, UQCRQ, INTS13, GZF1, PDLIM1, PTGES3L, TERB1, EPHB6, WDR5, CSPG5, CLRN1, ARL16, PTEN,
SLITRK1, FCGBP, FOXG1, ORC1, NDEL1, EID2, TBPL2, CCN1, DIAPH3, SPPL3, IL17RA, BRK1, CLK3, MRPL48, GRM3, GRAP, RNF111, RELL1, MED17, NEDD1, YEATS4, FGF6, AQP2, MTERF2, TNPO2,
CREBBP, JADE3, PIGW, RTN1, KLF9, TASL, FBH1, CDIPT, SATB2, ACOT9, STEEP1, SMAP1, SDK2, CYFIP2, DOC2A, DKK3, PPID, MEI1, C6orf120, CD207, APBB1IP, SAP30BP, ELP5, DUSP3, DYRK2,
TLE1, EGFL7, OXCT1, RAI1, AGXT, C7orf25, HSD17B4, PTPRS, DNAJC14, DTX4, HMGCR, MMP17, PIN1, OSBPL10, SCN2A, CAP2, RNF24, PIP5K1C, ATP2B1, NDFIP2, MEIOC, PDZD11, CDPF1, IER5, OR14J1,
TBR1, PHYHIPL, PLPBP, ARHGAP15, YIPF3, C14orf93, GPA33, PSD4, ZRANB3, ABCB6, UNC50, PDE1A, LNX2, GADD45B, CLOCK, PPP4R2, PHF21B, SASH3, FAM20A, MLLT3, TANC2, WBP11, PGM2L1, MND1, FBXO9,
PCNX2, KBTBD4, ZNF260, DCAF12, USP43, MLF2, MRPS16, SACK1F, NR3C2, CHMP7, TIMMDC1, METTL21C, SNX15, SUN1, BCL7A, FHIP1B, IGSF9B, CYB561, DPY30, NEK3, SEPHS1, RETREG2, SMTNL1, KATNAL1, ATP6V1G2,
RYR2, PRKCB, SPACA3, LARGE1, TTC7A, WDR45B, ALDH3A2, B3GALT2, NLN, ZNF408, ETV5, TLE4, ZMIZ2, IREB2, TMEM200A, H1-6, PTK2, GPI, WARS2, GNB1, HIVEP1, USP13, CDH11, CNKSR1, DNAJC28,
LIMCH1, SH3GL2, ATP9B, CLPTM1L, ZNF239, SERINC2, KLF10, PGAM5, ATG13, DDHD2, ROCK1, JADE2, DNAH14, TRIB1, GADD45A, PLEC, PIN4, DHPS, ZNF436, PRRC1, SELENOK, ARL14EPL, KLHDC3, HIGD2A, MELK,
NDUFC2, LOC100132146, NGRN, JCAD, MBOAT2, SETD3, DCLRE1A, TMEM178A, ICA1, GIPC2, MRGPRX2, TNFAIP6, ASPG, DYNC2I1, IL23A, KDELR1, TGFBR3, FADD, CGAS, POMGNT1, TTC9B, SGTB, HS3ST2, NOTUM, DLG5,
HKDC1, PHAF1, GDPD1, HERC4, EGR1, GPR161, ADPGK, ARCN1, PIP5K1A, GPR162, SPRED3, CYB5R4, PRDM15, GALNT9, OBP2B, HECW2, ENTREP2, DHH, CHN1, IGSF21, MAPK8, YBX3, ANKLE1, VTI1B, ROCK2,
CALHM2, SIRPA, ASAP1, API5, PIERCE1, DRD3, THPO, SLC24A2, CENPB, ZBTB16, POP7, DCBLD2, TNFSF18, NPTX2, CHRD, MTERF1, FBXW5, CPB1, ETV2, CGGBP1, SCN1B, PRKD1, TPM3, STAMBP, TBC1D24,
GIPC1

Low expression (411):
CD48, ANGPT1, BTBD16, EFEMP1, MYLK, LGALS9B, CFD, DIPK1C, TAS2R38, TMEM160, RPL12, EBF3, TYW5, COLEC12, P2RY10, TEX12, EDDM3B, DAPL1, ABCG8, RIT2, ZNF580, IRF1, SERPIND1, STEAP1, AGMO,
PALB2, FAM227B, ADAMTS12, SKAP1, TIGD4, MMP9, TRMT1L, TMEM120B, ETAA1, MAOB, CFAP141, COL5A2, DSP, ZSWIM2, SH2D1B, HCN3, FBLIM1, PRDM6, MKRN2OS, ZNF598, MBD5, PATZ1, PRMT6, NALCN, ABRACL,
MEP1B, FREM2, ANXA2, SREBF1, PLSCR1, DNAJC1, PEG10, TEK, C5AR2, CAV1, C11orf97, JMJD8, SLC41A3, PRUNE2, KRT31, FMO5, MAGT1, SERPINH1, CNPY1, AMY2B, DDX3X, ZNF420, SNORC, LHFPL3, ALDH9A1,
DNAJB13, CD69, ANGPTL4, BCHE, SLC6A12, IGSF1, PUDP, FCGRT, ABCC6, EN1, PCSK6, SLC25A24, TLR7, UNC13D, AMER1, WEE2, PARVA, STAB1, DNASE2, SLC22A15, TAP1, BICC1, XKR8, AKR1D1, IMPG2,
OR1I1, ZNF780A, LYZ, APOE, DTNA, ARTN, DMC1, PDGFRL, RINL, ENTPD2, ZNHIT6, MRPS28, CDHR1, ADGRF4, OR4C3, APOOL, CMC2, ELMO1, ACTBL2, TAFA4, MUSTN1, APP, ABCG2, LRMDA, PPCS,
SPAG1, RCSD1, TCN2, TRAF3IP2, SYCE3, SLC15A3, IQCB1, SOX13, RASA4, LDOC1, AMPD3, EPX, APOBEC3B, CASKIN2, AHSG, TPCN2, COL11A1, STEAP4, NEURL2, POLK, PHOX2A, SCARB1, BEST2, SEMA3D, FILIP1L,
SNX22, NIM1K, PPP1R27, HPGD, PAG1, PIGV, CD79A, TMEM35A, RC3H1, CHRM5, ASB12, CDK1, NRP2, SPAG16, SMARCA2, H1-8, UMODL1, PDE6D, ABHD3, KRCC1, CD86, ADCY10, TBC1D4, DCDC1, SLC22A13,
LCTL, SPDL1, SCPEP1, ATRAID, DYRK1A, OGFOD3, NME8, MASP2, PDSS2, EDEM1, IPO13, KCNE4, ITGA2, ZNF503, SGPP1, SPARC, ISOC1, LY6G6D, LIN9, SAMHD1, BIRC5, ELOF1, TAS1R3, CDH23, PAIP2,
CNTFR, SLC7A5, FOXA1, CHIA, RAB44, TOP3B, IL1R1, CUBN, CDH17, DLK1, HOXB13, CHAD, KIAA0040, HDAC2, ZFHX3, LRPAP1, SHH, BPIFA1, ASB4, SPOPL, GBP6, POLD2, LYZL4, ABCA3, CDH5,
USP18, TFPI, C5orf63, TGFBR2, TDRD1, COX4I2, CAPZA1, CALB2, CXCL12, CLDN22, FAM20C, ITGB3BP, SLC4A4, SMTN, NDNF, RBIS, CACUL1, GFUS, COL6A6, NELL1, LAMB2, GPRIN2, CRTAP, RAD51, AHNAK,
CLEC10A, TFCP2, AQP4, ADAM28, TNK1, INSL5, GJB5, RGS1, SLC22A8, ABCA12, CAPN13, ISYNA1, FMN1, GEMIN4, TMLHE, HOXD10, ESS2, ACSL5, PEBP4, ALS2, OR52J3, TOP1MT, PLCB3, ADHFE1, CCRL2,
CEP112, SMOC1, VAT1L, CAMK2D, SPP1, ANKRD22, PTS, SNX20, P2RX6, AP3B1, PHACTR2, DLX1, CST3, SLC16A10, AMDHD2, ATF3, TIMP3, SCUBE3, TRPM3, CRYBG2, CD5L, PALM3, GJA1, RLIG1, LGALS8,
FGL1, LAMA1, LILRB4, CLU, TXNIP, ITIH5, MS4A13, PTH1R, BPIFA3, MATN1, NPR1, HSD17B2, HIBCH, SLC16A4, HTR2B, MAPK3, MLXIPL, NECAB2, MT-ND3, EXO5, B3GNT8, ZSCAN10, ACE, MCM4, PHETA2,
HTR7, TSPEAR, LFNG, AK8, PAPPA2, WFDC5, H3C8, REX1BD, LMBR1L, CFAP161, DPP6, ATP2C2, PPCDC, PLEKHG2, UAP1L1, STEAP2, PARD6G, GJA5, S100A8, EPPIN-WFDC6, RANBP10, EXOSC2, TNRC6A, PCGF1, LEO1,
PCSK1N, ZBTB49, ANO6, VPREB3, ZNF558, TXNDC5, OR4C45, ARL4C, MRPS5, DCBLD1, HEATR6, FLYWCH2, LRRC8A, CWC15, SNAPIN, TMCO4, BNC2, PDGFRB, REC8, SLC2A1, TNS2, WDR38, TMEM209, APPL2, PLA1A,
MPZL2, CD96, DOCK11, HMGA1, CD151, STK33, LIPE, FLT1, SPO11, TBX15, GRIN3B, SERPING1, THAP2, LEF1, MED8, FHL1, PLCB2, GULP1, HPCAL1, PLEKHF2, KLF1, HCK, IKZF1, NRG4, SLC17A6,
GTF2A2, IGF1, C12orf71, POLD1, LRCH1, RPL13A, ADAMTS6, CEP120, HAP1, BCAR1, N4BP2
